Structure: pituitary gland (part 5 of 5)
Species: Mus musculus
Database: Alliance of Genome Resources curated wild-type expression
Identifier: EMAPA:35998
Parent terms: is a endocrine gland; part of diencephalon
Child terms with annotated genes: adenohypophysis (369); neurohypophysis (135)
Aspect: anatomical structure

Genes expressed here, continued:
- H2bc4: (TS22, RNA in situ) PMID:14681479
- Cnot1 (CCR4-NOT transcription complex, subunit 1): (TS22, RNA in situ) PMID:14681479
- Synj1: (TS22, RNA in situ) PMID:14681479
- Patz1: (TS22, RNA in situ) PMID:14681479; (TS23, RNA in situ) PMID:21267068; 1 more
- Bcar1: (TS28, RT-PCR)
- Crat: (TS22, RNA in situ) PMID:14681479
- Irgm1: (TS28, RT-PCR)
- Ube2k: (TS22, RNA in situ) PMID:14681479
- Nme2: (TS22, RNA in situ) PMID:14681479
- Pgm2l1: (TS22, RNA in situ) PMID:14681479
- Rnf25: (TS28, knock-in reporter) PMID:24194600
- Bmi1: (TS28, knock-in reporter) PMID:24194600; (TS22, RNA in situ) PMID:14681479
- Amd2: (TS22, RNA in situ) PMID:14681479
- Ppm1f: (TS28, RT-PCR)
- Mid1ip1: (TS28, knock-in reporter) PMID:24194600
- Prr15l: (TS28, knock-in reporter) PMID:24194600
- Cxxc4: (TS23, RNA in situ) PMID:21267068
- Abcd2: (TS22, RNA in situ) PMID:14681479
- Slc26a7: (TS22, RNA in situ) PMID:14681479; (TS23, RNA in situ) PMID:21267068
- Trappc10: (TS22, RNA in situ) PMID:14681479
- Ube2e2 (ubiquitin-conjugating enzyme E2E 2): (TS28, knock-in reporter) PMID:24194600
- Ccnl2: (TS22, RNA in situ) PMID:14681479
- Tnpo2: (TS28, knock-in reporter) PMID:24194600
- Glrx3: (TS28, knock-in reporter) PMID:24194600
- Hip1r: (TS23, RNA in situ) PMID:21267068
- Runx2: (TS22, RNA in situ) PMID:14681479
- Lpar6: (TS28, knock-in reporter) PMID:24194600
- Hk1: (TS22, RNA in situ) PMID:17626619; (TS22, RNA in situ) PMID:14681479
- Mdh1: (TS22, RNA in situ) PMID:14681479
- Ikzf5: (TS28, knock-in reporter) PMID:24194600
- En1: (TS23, immunohistochemistry) PMID:1680044; (TS28, RT-PCR)
- Cdh10: (TS22, RNA in situ) PMID:14681479
- Brca1: (TS28, RT-PCR)
- Gtf2e1: (TS22, RNA in situ) PMID:14681479
- Cited4: (TS28, knock-in reporter) PMID:24194600
- Atp13a2 (ATPase type 13A2): (TS28, knock-in reporter) PMID:24194600
- Pcnx3: (TS28, knock-in reporter) PMID:24194600
- Ica1: (TS28, knock-in reporter) PMID:24194600
- Kmt2d: (TS21, RNA in situ) PMID:31228576
- Kifc5b: (TS22, RNA in situ) PMID:14681479
- Stat3: (TS28, RT-PCR)
- Prune1: (TS28, knock-in reporter) PMID:24194600
- Fgfr1: (TS28, RT-PCR); (TS22, RNA in situ) PMID:14681479
- Jarid2: (TS22, RNA in situ) PMID:14681479
- Ndufb10: (TS22, RNA in situ) PMID:14681479
- Mtmr1: (TS22, RNA in situ) PMID:14681479; (TS28, RT-PCR)
- Gpr137b: (TS28, knock-in reporter) PMID:24194600
- Dnajc3: (TS28, RT-PCR)
- Gdf9: (TS28, RT-PCR) PMID:19505950
- Phgdh (3-phosphoglycerate dehydrogenase): (TS22, RNA in situ) PMID:14681479
- Aldh1a1: (TS22, RNA in situ) PMID:14681479
- Polr2b: (TS22, RNA in situ) PMID:14681479
- Rtn4ip1: (TS28, knock-in reporter) PMID:24194600
- Enpp5 (ectonucleotide pyrophosphatase/phosphodiesterase 5): (TS28, knock-in reporter) PMID:24194600
- Atf6b: (TS22, RNA in situ) PMID:14681479; (TS28, knock-in reporter) PMID:24194600
- Mlx: (TS28, knock-in reporter) PMID:24194600
- Hes6: (TS22, RNA in situ) PMID:14681479
- Ints10: (TS28, knock-in reporter) PMID:24194600
- Elavl2 (ELAV like RNA binding protein 2): (TS28, RT-PCR)
- Dad1: (TS28, RT-PCR)
- Usp38: (TS28, knock-in reporter) PMID:24194600
- Pcp4: (TS22, RNA in situ) PMID:14681479
- Arap1: (TS28, knock-in reporter) PMID:24194600
- Cnih1: (TS22, RNA in situ) PMID:14681479
- Phkg2: (TS28, knock-in reporter) PMID:24194600
- 2210408I21Rik: (TS28, knock-in reporter) PMID:24194600
- Prkd1: (TS28, RT-PCR)
- Acadvl: (TS22, RNA in situ) PMID:14681479
- Sox9: (TS22, RNA in situ) PMID:14681479; (TS28, RT-PCR)
- Cck: (TS25, RNA in situ) PMID:18462884; (TS20, RNA in situ) PMID:18462884; 6 more
- Elk1: (TS22, RNA in situ) PMID:14681479
- Cebpz: (TS28, RT-PCR)
- Eef1b2: (TS28, RT-PCR) PMID:24589776
- Mettl28: (TS28, knock-in reporter) PMID:24194600
- Ap4e1: (TS28, knock-in reporter) PMID:24194600
- Prmt2: (TS22, RNA in situ) PMID:14681479
- Gkap1: (TS28, knock-in reporter) PMID:24194600
- Pcdh17: (TS22, RNA in situ) PMID:14681479
- Gabarapl2: (TS28, knock-in reporter) PMID:24194600
- Gla (galactosidase, alpha): (TS28, RT-PCR)
- Emb: (TS23, RNA in situ) PMID:21267068
- Stxbp5l: (TS28, knock-in reporter) PMID:24194600
- Atf2: (TS28, knock-in reporter) PMID:24194600
- Tmem129: (TS28, knock-in reporter) PMID:24194600
- Nsun5: (TS28, knock-in reporter) PMID:24194600
- Pola2: (TS22, RNA in situ) PMID:14681479
- Abcd3: (TS22, RNA in situ) PMID:14681479
- Hexb: (TS22, RNA in situ) PMID:14681479
- Gpr65: (TS28, RT-PCR)
- Borcs8: (TS28, knock-in reporter) PMID:24194600
- Nsun7: (TS28, knock-in reporter) PMID:24194600
- Mettl22: (TS28, knock-in reporter) PMID:24194600
- Me3: (TS22, RNA in situ) PMID:14681479
- Gdap1: (TS28, knock-in reporter) PMID:24194600
- Foxo3: (TS28, knock-in reporter) PMID:24194600; (TS22, RNA in situ) PMID:14681479
- Scarb1: (TS28, knock-in reporter) PMID:24194600
- Dst: (TS22, RNA in situ) PMID:11514586
- Id3: (TS20, RNA in situ) PMID:19121383; (TS22, RNA in situ) PMID:19121383; 1 more
- Caskin2: (TS28, knock-in reporter) PMID:24194600
- Vegfb: (TS28, RT-PCR)
- Sdf4: (TS28, RT-PCR)
- Cd8a (CD8 subunit alpha): (TS28, RT-PCR)
- Grin3a: (TS28, knock-in reporter) PMID:24194600
- Emx2: (TS22, RT-PCR) PMID:19121383; (TS20, RT-PCR) PMID:19121383; 1 more
- Rint1: (TS28, knock-in reporter) PMID:24194600
- Gpi1: (TS22, RNA in situ) PMID:14681479; (TS22, RNA in situ) PMID:17626619
- Kcnab2: (TS28, RT-PCR)
- Il1r2: (TS28, knock-in reporter) PMID:24194600
- Nars1: (TS22, RNA in situ) PMID:14681479
- Htr3a: (TS28, RT-PCR)
- Tor1aip1: (TS28, knock-in reporter) PMID:24194600
- H2-DMa: (TS28, RT-PCR)
- Sytl4: (TS23, RNA in situ) PMID:21267068
- Rgl2: (TS28, RT-PCR)
- Nbr1: (TS28, knock-in reporter) PMID:24194600
- Ccnd2: (TS28, knock-in reporter) PMID:24194600; (TS20, immunohistochemistry) PMID:15037319; 4 more
- Amy: (TS28, RT-PCR)
- Rnf13: (TS28, knock-in reporter) PMID:24194600
- Cacna1b (calcium channel, voltage-dependent, N type, alpha 1B subunit): (TS26, RNA in situ) PMID:23674600; (TS28, knock-in reporter) PMID:24194600
- Dnajc16: (TS28, knock-in reporter) PMID:24194600; (TS22, RNA in situ) PMID:14681479
- Vangl1: (TS25, RNA in situ) PMID:16487141
- Slc61a1: (TS28, RT-PCR) PMID:27272503
- Prop1: (TS22, RNA in situ) PMID:8934515; (TS22, RNA in situ) PMID:11731482; 14 more
- Rmp64: (TS28, knock-in reporter) PMID:24194600
- Ezr: (TS22, RNA in situ) PMID:14681479; (TS28, RT-PCR); 1 more
- Nampt: (TS28, knock-in reporter) PMID:24194600
- Toe1: (TS28, knock-in reporter) PMID:24194600
- Aldob: (TS22, RNA in situ) PMID:17626619
- Dpyd: (TS22, RNA in situ) PMID:14681479
- Smpd2: (TS22, RNA in situ) PMID:14681479
- Txnl1: (TS28, RNA in situ) PMID:16438969
- Aff1: (TS25, RNA in situ) PMID:9365243
- Chn1: (TS28, knock-in reporter) PMID:24194600
- Rnaset2a: (TS22, RNA in situ) PMID:14681479
- Pfkfb4 (6-phosphofructo-2-kinase/fructose-2,6-biphosphatase 4): (TS28, knock-in reporter) PMID:24194600; (TS22, RNA in situ) PMID:14681479
- Tpgs2 (tubulin polyglutamylase complex subunit 2): (TS28, knock-in reporter) PMID:24194600
- Eno3: (TS22, RNA in situ) PMID:14681479; (TS22, RNA in situ) PMID:17626619; 1 more
- Pde4b: (TS22, RNA in situ) PMID:14681479
- Lum: (TS28, knock-in reporter) PMID:24194600
- Ncald: (TS28, knock-in reporter) PMID:24194600
- Tsc22d1: (TS22, RNA in situ) PMID:14681479
- Sertad4b: (TS22, RNA in situ) PMID:14681479
- Nek2: (TS28, knock-in reporter) PMID:24194600
- Chd4: (TS28, knock-in reporter) PMID:24194600
- Gnrhr: (TS27, RNA in situ) PMID:16384867; (TS27, RT-PCR) PMID:16384867; 3 more
- Nras: (TS28, knock-in reporter) PMID:24194600
- Snapin (SNAP-associated protein): (TS28, knock-in reporter) PMID:24194600
- Ivd: (TS28, knock-in reporter) PMID:24194600; (TS22, RNA in situ) PMID:14681479
- Gfod2: (TS28, knock-in reporter) PMID:24194600
- Xiap: (TS28, RT-PCR)
- Cd38: (TS28, RT-PCR); (TS22, RNA in situ) PMID:14681479
- Tenm1: (TS22, RNA in situ) PMID:14681479
- Gapdh (glyceraldehyde-3-phosphate dehydrogenase): (TS22, RNA in situ) PMID:14681479; (TS22, RNA in situ) PMID:17626619
- Elf2 (E74-like factor 2): (TS22, RNA in situ) PMID:14681479
- Mapkbp1: (TS28, knock-in reporter) PMID:24194600
- Baiap2: (TS28, knock-in reporter) PMID:24194600
- Zfp207: (TS28, knock-in reporter) PMID:24194600
- Uchl1: (TS28, RT-PCR); (TS22, RNA in situ) PMID:14681479; 1 more
- Cd247: (TS28, RT-PCR)
- Cdkn2b: (TS28, RT-PCR) PMID:22154697
- Rhod: (TS28, RT-PCR)
- Sstr1 (somatostatin receptor 1): (TS28, RT-PCR)
- Atp1a1: (TS22, RNA in situ) PMID:14681479
- Cmtr2 (cap methyltransferase 2): (TS28, knock-in reporter) PMID:24194600
- Aqp1: (TS28, knock-in reporter) PMID:24194600
- Akr1a1: (TS22, RNA in situ) PMID:14681479
- Mphosph10: (TS23, RNA in situ) PMID:21267068
- Cul4a: (TS28, knock-in reporter) PMID:24194600
- Mdp1: (TS28, knock-in reporter) PMID:24194600
- Atp9a: (TS28, RT-PCR) PMID:11161784
- Agpat3: (TS22, RNA in situ) PMID:14681479
- Timm10b: (TS28, knock-in reporter) PMID:24194600
- Bag3: (TS28, knock-in reporter) PMID:24194600
- Smim11: (TS22, RNA in situ) PMID:14681479
- Ankfy1: (TS28, knock-in reporter) PMID:24194600
- Arnt2: (TS21, RNA in situ) PMID:12502753; (TS23, RNA in situ) PMID:12502753; 2 more
- Fasl: (TS28, RT-PCR)
- Bmp8a (bone morphogenetic protein 8a): (TS28, RT-PCR)
- Jak3: (TS28, RT-PCR)
- Pgk1: (TS22, RNA in situ) PMID:17626619; (TS22, RNA in situ) PMID:14681479
- Rft1: (TS28, knock-in reporter) PMID:24194600
- Klk1b4: (TS28, RT-PCR)
- Atp6v1h: (TS22, RNA in situ) PMID:14681479
- Fgf18: (TS22, RNA in situ) PMID:14681479
- Tes: (TS23, RNA in situ) PMID:21267068
- Kdm1a: (TS25, RNA in situ) PMID:17392792; (TS20, RNA in situ) PMID:17392792; 2 more
- Mpp2: (TS28, knock-in reporter) PMID:24194600
- Bad: (TS28, RT-PCR)
- Irs4: (TS23, RNA in situ) PMID:21267068
- Pigv: (TS22, RNA in situ) PMID:14681479
- Kif11 (kinesin family member 11): (TS22, RNA in situ) PMID:14681479
- Ltbr: (TS28, RT-PCR)
- Prlr: (TS27, RT-PCR) PMID:8766947; (TS28, RT-PCR); 2 more
- Map2k6: (TS22, RNA in situ) PMID:14681479; (TS28, RT-PCR)
- Slc16a2: (TS23, RNA in situ) PMID:21267068
- Clcc1: (TS28, knock-in reporter) PMID:24194600
- Grid2: (TS28, RT-PCR)
- Lmbr1l: (TS28, RT-PCR)
- Zbtb20 (zinc finger and BTB domain containing 20): (TS22, RNA in situ) PMID:14681479; (TS22, RNA in situ) PMID:17953485; 1 more
- Kif5b: (TS22, RNA in situ) PMID:14681479
- Plekha3: (TS28, knock-in reporter) PMID:24194600
- Steap3: (TS28, knock-in reporter) PMID:24194600
- Nos2: (TS28, RT-PCR)
- Hbb-bh2: (TS28, knock-in reporter) PMID:24194600
- B3galt2: (TS28, RT-PCR)
- Anp32a: (TS22, RNA in situ) PMID:14681479
- Cdkn2d: (TS28, RT-PCR) PMID:22154697
- Prss8: (TS28, RT-PCR) PMID:20152175
- Dynlt3: (TS23, RNA in situ) PMID:21267068
- Elovl5: (TS22, RNA in situ) PMID:14681479
- Slc75a1: (TS28, knock-in reporter) PMID:24194600
- Pon1: (TS28, RT-PCR)
- Cdkl4: (TS28, knock-in reporter) PMID:24194600
- Htr2c: (TS28, RT-PCR)
- Glb1: (TS22, RNA in situ) PMID:14681479
- Mat2a: (TS28, knock-in reporter) PMID:24194600
- Pdk4: (TS28, knock-in reporter) PMID:24194600
- Paxbp1: (TS22, RNA in situ) PMID:14681479
- Macir (macrophage immunometabolism regulator): (TS28, knock-in reporter) PMID:24194600
- Stx19: (TS28, knock-in reporter) PMID:24194600
- Ano10: (TS20, RNA in situ) PMID:19059364
- Aldoc: (TS22, RNA in situ) PMID:17626619; (TS28, knock-in reporter) PMID:24194600
- Gnpnat1: (TS22, RNA in situ) PMID:14681479
- Wnt3: (TS20, RT-PCR) PMID:18351662; (TS28, RT-PCR)
- Cidec (cell death-inducing DFFA-like effector c): (TS28, RT-PCR)
- Tenm3: (TS22, RNA in situ) PMID:14681479
- Kpna1: (TS28, RT-PCR)
- Ndufs1: (TS28, knock-in reporter) PMID:24194600; (TS22, RNA in situ) PMID:14681479
- Atg13: (TS28, knock-in reporter) PMID:24194600
- Zfp536: (TS28, knock-in reporter) PMID:24194600; (TS23, RNA in situ) PMID:21267068
- Fpgs (folylpolyglutamyl synthetase): (TS28, RT-PCR)
- Cer1: (TS28, RT-PCR)
- Acvr2a: (TS27, RT-PCR) PMID:16384867
- Furin (furin, paired basic amino acid cleaving enzyme): (TS28, knock-in reporter) PMID:24194600
- Mthfd1: (TS22, RNA in situ) PMID:14681479
- Cenpo: (TS28, knock-in reporter) PMID:24194600
- Tbck: (TS28, knock-in reporter) PMID:24194600
- Dmac2l: (TS28, knock-in reporter) PMID:24194600
- Casc3: (TS28, knock-in reporter) PMID:24194600
- Ppp6r2: (TS28, knock-in reporter) PMID:24194600
- Tmtc4: (TS28, knock-in reporter) PMID:24194600
- Mthfd2: (TS22, RNA in situ) PMID:14681479
- Nudc (nudC nuclear distribution protein): (TS22, RNA in situ) PMID:14681479
- Ano6: (TS20, RNA in situ) PMID:19059364; (TS26, RNA in situ) PMID:19059364; 1 more
- Nefm: (TS28, RT-PCR)
- Ranbp2: (TS28, knock-in reporter) PMID:24194600
- Rin3: (TS28, knock-in reporter) PMID:24194600
- Camk2b: (TS28, RT-PCR)
- Kif3c: (TS28, knock-in reporter) PMID:24194600
- Rbp4: (TS28, knock-in reporter) PMID:24194600
- Fgf2 (fibroblast growth factor 2): (TS24, immunohistochemistry) PMID:11819092; (TS22, immunohistochemistry) PMID:11819092; 1 more
- Oip5os1: (TS28, RT-PCR) PMID:29887379
- Nefh: (TS28, RT-PCR)
- Erf: (TS28, knock-in reporter) PMID:24194600
- Apc: (TS28, RT-PCR) PMID:11161784; (TS28, RT-PCR)
- Camk1: (TS28, knock-in reporter) PMID:24194600
- Snx27: (TS28, knock-in reporter) PMID:24194600
- Grik2: (TS23, RNA in situ) PMID:21267068; (TS28, RT-PCR)
- Parp8: (TS28, knock-in reporter) PMID:24194600
- Ccdc89: (TS28, RNase protection) PMID:14648848
- Pcgf2: (TS28, knock-in reporter) PMID:24194600
- Hspb1: (TS28, RT-PCR)
- Ext1: (TS22, RNA in situ) PMID:14681479
- Ccng1: (TS28, RT-PCR)
- Ndufab1: (TS22, RNA in situ) PMID:14681479
- Herpud2: (TS28, knock-in reporter) PMID:24194600
- Bbs7: (TS28, knock-in reporter) PMID:24194600
- Nisch: (TS28, knock-in reporter) PMID:24194600
- Ccdc33: (TS28, knock-in reporter) PMID:24194600
- Dusp9: (TS22, RNA in situ) PMID:14681479
- Pou2af1: (TS28, RT-PCR)
- Ube2b: (TS28, knock-in reporter) PMID:24194600
- Myc: (TS28, RT-PCR) PMID:22154697; (TS24, RT-PCR) PMID:22154697
- Hipk2: (TS22, RNA in situ) PMID:14681479; (TS24, northern) PMID:11798164
- Smad7: (TS20, RNA in situ) PMID:11231077
- Cdkn2c: (TS28, RT-PCR) PMID:22154697
- Kcnc2: (TS28, knock-in reporter) PMID:24194600
- Nsd3 (nuclear receptor binding SET domain protein 3): (TS28, knock-in reporter) PMID:24194600
- Hyal3: (TS28, knock-in reporter) PMID:24194600
- Pum2: (TS28, knock-in reporter) PMID:24194600
- Zfp961: (TS28, knock-in reporter) PMID:24194600
- Snap47 (synaptosomal-associated protein, 47): (TS28, western) PMID:16621800
- Col13a1 (collagen, type XIII, alpha 1): (TS28, knock-in reporter) PMID:24194600
- Oprd1: (TS28, RT-PCR)
- Dapk1 (death associated protein kinase 1): (TS28, knock-in reporter) PMID:24194600
- Kpna2 (karyopherin subunit alpha 2): (TS22, RNA in situ) PMID:14681479; (TS28, RT-PCR)
- Stat1 (signal transducer and activator of transcription 1): (TS28, RT-PCR)
- Pgam2: (TS22, RNA in situ) PMID:17626619; (TS22, RNA in situ) PMID:14681479
- Rarb: (TS20, RNA in situ) PMID:8199055; (TS21, RNA in situ) PMID:8199055; 1 more
- Syt7: (TS22, RNA in situ) PMID:14681479
- Gnpda2: (TS28, knock-in reporter) PMID:24194600
- Atg3: (TS28, knock-in reporter) PMID:24194600
- Cdkn1c: (TS22, RNA in situ) PMID:14681479; (TS20, immunohistochemistry) PMID:17517131; 2 more
- Prim1: (TS22, RNA in situ) PMID:14681479
- Higd2a: (TS28, knock-in reporter) PMID:24194600
- Efna1: (TS22, RNA in situ) PMID:14681479
- Ctps2: (TS22, RNA in situ) PMID:14681479
- F3: (TS21, immunohistochemistry) PMID:8686734
- Ptpro: (TS28, RT-PCR)
- Kif1b: (TS28, knock-in reporter) PMID:24194600
- Ace: (TS28, RT-PCR)
- Prodh2: (TS22, RNA in situ) PMID:14681479
- Tmem14a: (TS28, knock-in reporter) PMID:24194600
- Csl: (TS22, RNA in situ) PMID:14681479; (TS22, RNA in situ) PMID:17626619
- Thbs4: (TS28, RT-PCR)
- Arrdc1: (TS23, RNA in situ) PMID:21267068
- Nutf2: (TS28, knock-in reporter) PMID:24194600
- Spats1: (TS28, knock-in reporter) PMID:24194600
- Sgpl1: (TS28, knock-in reporter) PMID:24194600
- St8sia1: (TS28, RT-PCR)
- Spint1: (TS28, RT-PCR) PMID:20152175
- Slc47a1: (TS28, RT-PCR) PMID:11161784
- Sst: (TS28, knock-in reporter) PMID:24194600
- Mthfs: (TS22, RNA in situ) PMID:14681479
- Flt1: (TS28, RT-PCR)
- B3galt5: (TS28, RT-PCR)
- Cd22 (CD22 antigen): (TS28, RT-PCR)
- Rap2b: (TS28, knock-in reporter) PMID:24194600
- Tkt: (TS22, RNA in situ) PMID:14681479; (TS28, RT-PCR)
- Esr2: (TS25, RT-PCR) PMID:18927214; (TS27, RT-PCR) PMID:18927214; 2 more
- Pkib: (TS28, RT-PCR)
- Smad6: (TS20, RNA in situ) PMID:11231077
- Cbr1: (TS22, RNA in situ) PMID:14681479
- Pcgf1: (TS28, knock-in reporter) PMID:24194600
- Pus3: (TS23, RNA in situ) PMID:21267068
- Pafah1b3: (TS28, RT-PCR)
- Sparc: (TS28, northern) PMID:3384223
- Glrx2 (glutaredoxin 2): (TS22, RNA in situ) PMID:14681479
- Nkx2-4: (TS22, RNA in situ) PMID:14681479
- Cmpk2: (TS28, knock-in reporter) PMID:24194600
- Pgrmc1: (TS22, RNA in situ) PMID:14681479
- Nt5e (5' nucleotidase, ecto): (TS28, RT-PCR)
- Sem1 (SEM1, 26S proteasome complex subunit): (TS22, RNA in situ) PMID:14681479; (TS28, RT-PCR)
- Stx2: (TS28, knock-in reporter) PMID:24194600
- Cyb5r4: (TS23, RNA in situ) PMID:21267068
- Mcm5: (TS22, RNA in situ) PMID:14681479
- Chic2: (TS28, knock-in reporter) PMID:24194600
- Fbxl16: (TS28, knock-in reporter) PMID:24194600
- Slc5a3: (TS22, RNA in situ) PMID:14681479
- Acss2: (TS22, RNA in situ) PMID:14681479
- Tubb4a: (TS28, RT-PCR); (TS22, RNA in situ) PMID:14681479
- Csf1: (TS28, RT-PCR) PMID:20504948
- Tnk1: (TS28, knock-in reporter) PMID:24194600
- Echs1: (TS22, RNA in situ) PMID:14681479
- Ca15: (TS22, RNA in situ) PMID:14681479
- Heyl: (TS28, knock-in reporter) PMID:24194600
- Mthfsl: (TS28, knock-in reporter) PMID:24194600; (TS22, RNA in situ) PMID:14681479
- Negr1: (TS22, RNA in situ) PMID:14681479
- 4930563E22Rik: (TS28, knock-in reporter) PMID:24194600
- Eif1ad: (TS28, knock-in reporter) PMID:24194600
- Psmc1: (TS28, RT-PCR)
- Kcnj3: (TS28, knock-in reporter) PMID:24194600; (TS28, RT-PCR)
- Igfbp7: (TS28, RT-PCR)
- Nin: (TS28, knock-in reporter) PMID:24194600
- Mtus2: (TS23, RNA in situ) PMID:21267068
- Gpr151: (TS28, RT-PCR)
- Lamb3: (TS28, RT-PCR)
- Gsn: (TS22, RNA in situ) PMID:14681479
- Efemp2: (TS28, RT-PCR)
- Ntsr1 (neurotensin receptor 1): (TS28, RT-PCR)
- AI606473: (TS22, RNA in situ) PMID:14681479
- Aqp11: (TS28, knock-in reporter) PMID:24194600
- Ube2m: (TS28, knock-in reporter) PMID:24194600
- Abcb1a: (TS28, RT-PCR)
- Faah: (TS23, RNA in situ) PMID:21267068
- Nedd4: (TS28, knock-in reporter) PMID:24194600
- Hmbs: (TS28, knock-in reporter) PMID:24194600
- Usp2: (TS28, knock-in reporter) PMID:24194600
- Pde11a: (TS28, immunohistochemistry) PMID:33127481
- Mapkapk2: (TS28, RT-PCR)
- Dld (dihydrolipoamide dehydrogenase): (TS22, RNA in situ) PMID:17626619; (TS22, RNA in situ) PMID:14681479
- Cnot6: (TS22, RNA in situ) PMID:14681479
- Lep: (TS28, RT-PCR)
- Smarca4: (TS22, RNA in situ) PMID:14681479
- Krit1 (KRIT1, ankyrin repeat containing): (TS28, knock-in reporter) PMID:24194600
- Mtpn: (TS22, RNA in situ) PMID:14681479
- Mlh3: (TS28, knock-in reporter) PMID:24194600
- H1f10: (TS28, knock-in reporter) PMID:24194600; (TS23, immunohistochemistry) PMID:28766996
- Egf: (TS28, RT-PCR)
- Dlg5: (TS28, knock-in reporter) PMID:24194600
- Vps9d1: (TS28, knock-in reporter) PMID:24194600
- Ecrg4: (TS28, RT-PCR) PMID:21349154
- Tnfrsf1a: (TS28, knock-in reporter) PMID:24194600
- Ube3c: (TS22, RNA in situ) PMID:14681479; (TS28, knock-in reporter) PMID:24194600
- Rilpl1: (TS28, knock-in reporter) PMID:24194600
- Gja1: (TS22, RNA in situ) PMID:14681479
- Parp11: (TS28, knock-in reporter) PMID:24194600
- Vcl (vinculin): (TS28, RT-PCR)
- Snw1: (TS22, RNA in situ) PMID:14681479
- Cacng3: (TS28, RT-PCR)
- Dbpht2: (TS23, RNA in situ) PMID:12684778; (TS21, RNA in situ) PMID:12684778
- Uqcrc1: (TS22, RNA in situ) PMID:14681479
- Hibadh: (TS28, knock-in reporter) PMID:24194600
- Alx3: (TS22, RNA in situ) PMID:14681479
- Wsb2: (TS28, knock-in reporter) PMID:24194600
- Mars2 (methionine-tRNA synthetase 2 (mitochondrial)): (TS28, knock-in reporter) PMID:24194600
- Myo7a: (TS23, RNA in situ) PMID:21267068
- Islr2: (TS22, RNA in situ) PMID:14681479
- Rsph1 (radial spoke head 1 homolog (Chlamydomonas)): (TS22, RNA in situ) PMID:14681479
- Sox8: (TS28, RT-PCR)
- Dhx29: (TS28, knock-in reporter) PMID:24194600
- Gpx8: (TS22, RNA in situ) PMID:14681479
- Pitx2: (TS23, RNA in situ) PMID:21267068; (TS28, knock-in reporter) PMID:24194600; 6 more
- H2-D1: (TS28, RT-PCR)
- Ngf: (TS28, RT-PCR)
- Nemf: (TS28, knock-in reporter) PMID:24194600
- Got1: (TS22, RNA in situ) PMID:14681479
- Mgll: (TS22, RNA in situ) PMID:14681479
- Casp3 (caspase 3): (TS22, immunohistochemistry) PMID:18037398
- Vamp2: (TS22, RNA in situ) PMID:14681479
- Mmp16: (TS28, RT-PCR); (TS28, knock-in reporter) PMID:24194600
- Prdx3: (TS28, RT-PCR)
- Bmpr1a: (TS22, RNA in situ) PMID:14681479
- Ctnnbip1: (TS23, RNA in situ) PMID:21267068; (TS28, knock-in reporter) PMID:24194600
- Tub: (TS28, RNA in situ) PMID:9700199
- B4galt1 (UDP-Gal:betaGlcNAc beta 1,4- galactosyltransferase, polypeptide 1): (TS22, RNA in situ) PMID:14681479
- Hnrnpdl: (TS22, RNA in situ) PMID:14681479
- Csnk1d: (TS23, RNA in situ) PMID:21267068
- Ndrg4: (TS28, knock-in reporter) PMID:24194600
- Mki67: (TS24, RT-PCR) PMID:22154697; (TS28, RT-PCR) PMID:22154697; 3 more
- Dicer1: (TS22, RNA in situ) PMID:14681479; (TS28, knock-in reporter) PMID:24194600
- Klhdc2: (TS28, knock-in reporter) PMID:24194600
- Lss: (TS22, RNA in situ) PMID:14681479
- Fzd3 (frizzled class receptor 3): (TS22, RNA in situ) PMID:14681479; (TS28, knock-in reporter) PMID:24194600; 5 more
- Cdk5 (cyclin dependent kinase 5): (TS22, RNA in situ) PMID:14681479; (TS28, RT-PCR)
- Scn11a: (TS28, RT-PCR)
- Hadha (hydroxyacyl-CoA dehydrogenase trifunctional multienzyme complex subunit alpha): (TS22, RNA in situ) PMID:14681479
- Jak2: (TS28, RT-PCR)
- Fkbp3: (TS22, RNA in situ) PMID:14681479
- Zfp871 (zinc finger protein 871): (TS28, knock-in reporter) PMID:24194600
- Rnf121: (TS28, knock-in reporter) PMID:24194600
- Sdhb: (TS22, RNA in situ) PMID:14681479; (TS22, RNA in situ) PMID:17626619; 1 more
- Timm22: (TS28, knock-in reporter) PMID:24194600
- Gga1: (TS28, knock-in reporter) PMID:24194600
- Coq2 (coenzyme Q2 4-hydroxybenzoate polyprenyltransferase): (TS28, knock-in reporter) PMID:24194600
- Actg1: (TS28, knock-in reporter) PMID:24194600
- Zdhhc23: (TS28, knock-in reporter) PMID:24194600
- Trp53bp2 (transformation related protein 53 binding protein 2): (TS22, RNA in situ) PMID:14681479
- Mecp2: (TS22, RNA in situ) PMID:14681479
- Ampd3: (TS22, RNA in situ) PMID:14681479; (TS23, RNA in situ) PMID:21267068
- Fzd2 (frizzled class receptor 2): (TS28, RT-PCR) PMID:18351662; (TS23, RNA in situ) PMID:21267068; 7 more
- Aqp4: (TS28, RT-PCR)
- Mecom: (TS22, RNA in situ) PMID:14681479
- Mir24-2: (TS22, RT-PCR) PMID:22844247; (TS24, RT-PCR) PMID:22844247; 4 more
- Iars1: (TS22, RNA in situ) PMID:14681479
- Ide: (TS22, RNA in situ) PMID:14681479
- 1600012H06Rik: (TS23, RNA in situ) PMID:21267068
- Fdps: (TS22, RNA in situ) PMID:14681479
- Scg5: (TS23, RNA in situ) PMID:21267068
- Suox: (TS22, RNA in situ) PMID:14681479
- Sostdc1: (TS20, RT-PCR) PMID:18351662; (TS22, RT-PCR) PMID:18351662
- Itga10: (TS23, RNA in situ) PMID:21267068
- Nsg1: (TS28, knock-in reporter) PMID:24194600
- Nr1d1: (TS28, knock-in reporter) PMID:24194600
- Lrp5 (low density lipoprotein receptor-related protein 5): (TS28, RT-PCR); (TS23, RNA in situ) PMID:21267068; 1 more
- Cox4i1: (TS28, RT-PCR)
- Ephb6 (Eph receptor B6): (TS22, RNA in situ) PMID:14681479
- Tk1: (TS22, RNA in situ) PMID:14681479
- Ap1ar: (TS28, knock-in reporter) PMID:24194600
- Mmp7: (TS28, RT-PCR)
- Igf2r: (TS28, RT-PCR)
- Twsg1 (twisted gastrulation BMP signaling modulator 1): (TS28, RT-PCR)
- Itgb5: (TS28, RT-PCR); (TS22, RNA in situ) PMID:11936189; 1 more
- Igf1r: (TS28, RT-PCR)
- Cops7a: (TS28, knock-in reporter) PMID:24194600
- Sema5a: (TS22, RNA in situ) PMID:14681479; (TS28, RT-PCR)
- Fars2: (TS22, RNA in situ) PMID:14681479
- Rcan1 (regulator of calcineurin 1): (TS22, RNA in situ) PMID:14681479
- Acp1: (TS22, RNA in situ) PMID:14681479
- Hsd17b12: (TS22, RNA in situ) PMID:14681479
- Tyw1: (TS28, knock-in reporter) PMID:24194600
- Atrip: (TS28, knock-in reporter) PMID:24194600

Further genes annotated to more specific terms (173):
Calcr, Gabre, Eps15, Stxbp2, Spice1, Erc2, Gnrh1, Eps8l2, Rfx4, Nkx3-1, Apex1, Slc12a2, Fv1, Sorcs1, Sall1, Lpar4, Hlf, Dlx1, Abca2, Cetn3, Bcl11a, Npnt, Oxt, Wls, Adamts9,
Mrpl24, Ccn2, Nog, Get3, Nrp1, Klhl24, Gli1, Psme3ip1, Skil, Sez6l2, Slc40a1, Nbea, Ints15, Cdcp1, Brpf1, Foxa2, Pcna, Zfp219, Igsf1, Tmsb10, Atrx, Tceal8, Gap43, Bex1, Ascl1,
Timeless, Psmd12, Dll3, Pcdh15, Tdg, Slc4a2, Lonp2, Cmtm8, Fgf16, Gpr50, Rb1, Zhx1, Rapgef5, Stk17b, Crh, Etv5, Spry1, Etv3, Lmo4, Phf6, Ptprf, Aoc3, Tceal9, Bmp2, Eya1,
Orc5, Gpha2, Dhrs7, Map7, Htt, Gli3, Prox1, Spry2, Il17rd, Plxna2, Aplp1, Ripk4, Fam216a, Smad2, Kirrel1, Ddx20, Crb1, Tbx3, Mapk13, Tle2, Ptpra, Mbd5, BC027582, Gipc1, Lama3,
Dnmt1, Bbs9, Foxf1, Zfp592, Eps15l1, Tceal3, Pithd1, Slc12a5, Tbx2, Cthrc1, Barx2, Pacsin1, Vegfd, Pdgfc, Crhr1, Col2a1, Cdk5rap1, Prelid2, F11r, Ptch1, Slc4a3, Amhr2, Sema4c, Tmem70, Rere,
Zfp7, Etv4, Taco1, Nat8f2, Cdca7l, Sod2, Epha2, Ofd1, Bex3, Cadps2, Foxd1, Bglap3, Marchf1, Fbxo25, AU040320, Tfdp1, Lpar2, Myo19, Prkci, Zbtb7b, Cdin1, Tgfbi, Casp6, Vat1l, Gfap,
Igsf9, Preb, Hes1, Pcsk2, Avp, Gramd1c, Spry4, Nes, Nqo2, Dtx3l, Apbb1ip, Etv1, Tceal1, Stra6, Bcar3, Srfbp1, Nectin4, Mir31, Rab27a, Bex2, Cdh8, Tceal5, Nr0b1
